# PMC4264052-mmc3.xls-UP In organoids-Unnamed 3

Organism: Homo sapiens
Source: Enrichr library Rummagene signatures
Set type: gene sets mined from supplementary tables of open-access papers
Resource: https://rummagene.com/

Labelled up (75):
- CPQ (carboxypeptidase Q)
- TNIK (TRAF2 and NCK interacting kinase)
- FMNL3 (formin like 3)
- SEMA5A (semaphorin 5A)
- ST8SIA4 (ST8 alpha-N-acetyl-neuraminide alpha-2,8-sialyltransferase 4)
- EFEMP2 (EGF-like fibulin extracellular matrix protein 2)
- EPN2 (epsin 2)
- ENPP5 (ectonucleotide pyrophosphatase/phosphodiesterase family member 5)
- LDHD (lactate dehydrogenase D)
- SLC15A2 (solute carrier family 15 member 2)
- FBLIM1 (filamin binding LIM protein 1)
- STRA6 (signaling receptor and transporter of retinol STRA6)
- TMEM176B (transmembrane protein 176B)
- FGF1 (fibroblast growth factor 1)
- DENND2A (DENN domain containing 2A)
- WFS1 (wolframin ER transmembrane glycoprotein)
- SPARC (secreted protein acidic and cysteine rich)
- IL17RD (interleukin 17 receptor D)
- LTBP3 (latent transforming growth factor beta binding protein 3)
- TJP3 (tight junction protein 3)
- PCDH9 (protocadherin 9)
- NES (nestin)
- GYPC (glycophorin C (Gerbich blood group))
- LOXL1 (lysyl oxidase like 1)
- LRG1 (leucine rich alpha-2-glycoprotein 1)
- EPDR1 (ependymin related 1)
- AIFM2 (AIF family member 2, ferroptosis suppressor)
- ISG20 (interferon stimulated exonuclease gene 20)
- RARB (retinoic acid receptor beta)
- DPYSL3 (dihydropyrimidinase like 3)
- CCRL2 (C-C motif chemokine receptor like 2)
- CLIC6 (CLIC family member 6)
- LOX (lysyl oxidase)
- FMO1 (flavin containing dimethylaniline monoxygenase 1)
- ARMCX3 (armadillo repeat containing X-linked 3)
- MANSC1 (MANSC domain containing 1)
- LBP (lipopolysaccharide binding protein)
- COTL1 (coactosin like F-actin binding protein 1)
- RAMP1 (receptor activity modifying protein 1)
- FAM171B (family with sequence similarity 171 member B)
- SYTL2 (synaptotagmin like 2)
- ID3 (inhibitor of DNA binding 3)
- VEGFA (vascular endothelial growth factor A)
- CAMK2N1 (calcium/calmodulin dependent protein kinase II inhibitor 1)
- LTBP4 (latent transforming growth factor beta binding protein 4)
- SCARA3 (scavenger receptor class A member 3)
- PDGFRL (platelet derived growth factor receptor like)
- LMCD1 (LIM and cysteine rich domains 1)
- TNK2 (tyrosine kinase non receptor 2)
- TGM2 (transglutaminase 2)
- AKT3 (AKT serine/threonine kinase 3)
- GPR176 (G protein-coupled receptor 176)
- ETS1 (ETS proto-oncogene 1, transcription factor)
- TMEM176A (transmembrane protein 176A)
- LEFTY1 (left-right determination factor 1)
- CTSZ (cathepsin Z)
- DBN1 (drebrin 1)
- VEGFC (vascular endothelial growth factor C)
- FSTL1 (follistatin like 1)
- LEMD1 (LEM domain containing 1)
- NOX4 (NADPH oxidase 4)
- RBPMS (RNA binding protein, mRNA processing factor)
- LRRC8A (leucine rich repeat containing 8 VRAC subunit A)
- RNF145 (ring finger protein 145)
- IGFBP4 (insulin like growth factor binding protein 4)
- GRB14 (growth factor receptor bound protein 14)
- ABHD8 (abhydrolase domain containing 8)
- PRRX2 (paired related homeobox 2)
- SMPDL3A (sphingomyelin phosphodiesterase acid like 3A)
- LST1 (leukocyte specific transcript 1)
- GIMAP8 (GTPase, IMAP family member 8)
- SHISA4 (shisa family member 4)
- PGLYRP1 (peptidoglycan recognition protein 1)
- AEBP1 (AE binding protein 1)
- HS3ST1 (heparan sulfate-glucosamine 3-sulfotransferase 1)

Study: PMC4264052
